X chromosome monosomy Xp22 pter
Homo sapiens, Enrichr library Rare Diseases AutoRIF ARCHS4 Predictions

Set type: genes associated with a disease
Resource: https://amp.pharm.mssm.edu/geneshot/

Genes (200):
BPNT2, FYCO1, OPA1, STARD13, NNT, VPS13A, SAMD4A, EXO1, MYOM2, SLC25A4, KRR1, GNG12, RHOQ, TMTC3, NDUFS1, KLHL15, CLTC, VCL, TMPO, BIRC6, BZW1, HNRNPU, EPB41L2, SMG1P3, LARP4,
PPFIBP1, PDE4DIP, RANBP2, CSE1L, NPY6RP, SMG1P1, PTPN14, SGMS2, DTL, ASCC3, ECT2, SYNCRIP, RYR2, AGK, WAPL, KPNA4, HIPK3, ATP6V1C1, NUP155, MYZAP, JCAD, IARS1, PANK3, HUWE1, EIF1AX,
SRSF10, ZFR, LAMA2, SETD7, SPIN1, BARD1, ANO6, RRM1, CUL5, PPP1CB, ATL2, ANLN, CMYA5, MACF1, CASQ2, VWA8, ASPM, IRS4, KPNA6, AFF4, RP11-575G13.2, RDX, LDB3, ICE1, FANCI,
NR1D2, RAD51AP1, MYOZ2, HELZ, ROCK2, SPTBN1, LIFR, SLC41A1, USP1, MAD2L1, KIF14, SRGAP2C, CIP2A, EIF2S1, BUB1, RP5-862P8.2, ATR, TNS1, PLS3, UBE3A, BRCA2, RBBP7, NOC3L, CTNNAL1, USP37,
CLIC4, USP9X, TRAPPC13, DST, TNPO1, TRIP12, ZYG11B, SMC1A, SLK, UBE3C, CDK1, USP13, UBR4, CFL2, SACS, GPATCH2L, PIK3C2A, NRAP, MORF4L1, FERMT2, PTPN11, SLC38A2, SYNM, CHUK, BMS1,
AC013461.1, ATL3, POLA1, KLF9, HECTD1, ACBD3, NF1, FHIP1A, PTPN21, TEAD1, KTN1, DGKH, FHL1, RLIM, PDE3A, WWC2, RP6-24A23.6, PRKDC, NCAPG, CCT5, RIF1, DMXL1, SLF1, DEPDC1, SMAD5,
CKAP5, DIAPH3, UTP20, UBA6, TAOK1, PRKAA2, UTP25, SEPTIN10, HBS1L, RC3H2, HSPB8, XPO1, SORBS1, CLOCK, TASOR, IPO5, KIF5B, IDH3A, RP11-123N4.4, SCN5A, CENPE, MASTL, CAMSAP2, TANC1, EIF2S3,
EIF4BP2, KIF23, HIF1A, AMOTL1, CCNG1, UBA2, ZBTB21, SPDL1, IPO7, TTK, CKMT2, MYPN, PPP1R12B, SMC4, HEATR1, ZDBF2, PPP6R3, TJP1, TASOR2, HLTF, CEP55, ZNF711, NCKAP1, KIF20B, SVIL
